Relations of Homo sapiens SLC16A6 in MSigDB transcription factor motif sets, through Pathway Commons

SLC16A6 has its expression controlled by AR; BACH2; ESR1; ESRRA; FOXA2; FOXF2; FOXJ1; FOXO4; FOXQ1; GATA4; IL10; JUN; MAF; MAFG; MAZ; MEIS1; MYB; NFE2; NFE2L1; NFE2L2; PAX2; REL; RELA; RUNX1; SPI1.
SLC16A6 has its expression controlled by SRF; TCF3; TGIF1; ZEB1.